glutamate-5-semialdehyde dehydrogenase (NADP+) activity
Drosophila melanogaster, Gene Ontology annotations

Catalysis of the reaction: L-glutamate 5-semialdehyde + NADP+ + phosphate = L-glutamyl 5-phosphate + H+ + NADPH.

Identifier: GO:0004350
Synonyms: glutamate-phosphate reductase activity; glutamylphosphate reductase activity
Parent terms: is a oxidoreductase activity, acting on the aldehyde or oxo group of donors, NAD or NADP as acceptor
Aspect: molecular function
Evidence codes: IBA biological aspect of ancestor; IDA direct assay; IEA electronic annotation; ISS sequence or structural similarity

Genes annotated directly (1):
- P5CS (Delta[1]-pyrroline-5-carboxylate synthase): enables, IDA PMID:35286254; IEA; ISS; IBA
